Organism: Homo sapiens
Source: miEAA, GO Annotations indirect mature

microRNAs (143):
- hsa-let-7f-2-3p
- hsa-miR-101-3p
- hsa-miR-106a-5p
- hsa-miR-106b-5p
- hsa-miR-10b-3p
- hsa-miR-1185-1-3p
- hsa-miR-1185-2-3p
- hsa-miR-1200
- hsa-miR-1252-3p
- hsa-miR-1253
- hsa-miR-1276
- hsa-miR-130a-3p
- hsa-miR-130b-3p
- hsa-miR-138-1-3p
- hsa-miR-142-5p
- hsa-miR-145-5p
- hsa-miR-146a-3p
- hsa-miR-147a
- hsa-miR-148a-3p
- hsa-miR-148b-3p
- hsa-miR-152-3p
- hsa-miR-152-5p
- hsa-miR-17-5p
- hsa-miR-181c-5p
- hsa-miR-1827
- hsa-miR-18a-5p
- hsa-miR-190a-3p
- hsa-miR-1910-3p
- hsa-miR-196a-5p
- hsa-miR-196b-5p
- hsa-miR-19a-3p
- hsa-miR-19b-3p
- hsa-miR-202-5p
- hsa-miR-204-5p
- hsa-miR-20a-5p
- hsa-miR-20b-5p
- hsa-miR-21-5p
- hsa-miR-211-5p
- hsa-miR-216a-5p
- hsa-miR-23b-5p
- hsa-miR-2682-5p
- hsa-miR-29a-5p
- hsa-miR-301a-3p
- hsa-miR-301a-5p
- hsa-miR-301b-3p
- hsa-miR-301b-5p
- hsa-miR-302b-3p
- hsa-miR-302d-3p
- hsa-miR-3065-5p
- hsa-miR-3191-5p
- hsa-miR-3200-5p
- hsa-miR-329-3p
- hsa-miR-335-3p
- hsa-miR-335-5p
- hsa-miR-33a-3p
- hsa-miR-34a-5p
- hsa-miR-34b-5p
- hsa-miR-34c-5p
- hsa-miR-3609
- hsa-miR-362-3p
- hsa-miR-3662
- hsa-miR-3666
- hsa-miR-3685
- hsa-miR-370-3p
- hsa-miR-372-3p
- hsa-miR-373-3p
- hsa-miR-377-3p
- hsa-miR-384
- hsa-miR-3920
- hsa-miR-3921
- hsa-miR-3941
- hsa-miR-3978
- hsa-miR-409-3p
- hsa-miR-4295
- hsa-miR-4316
- hsa-miR-4324
- hsa-miR-4438
- hsa-miR-449a
- hsa-miR-449b-5p
- hsa-miR-449c-5p
- hsa-miR-454-3p
- hsa-miR-4649-3p
- hsa-miR-4653-5p
- hsa-miR-4732-5p
- hsa-miR-4789-3p
- hsa-miR-4789-5p
- hsa-miR-4796-3p
- hsa-miR-488-3p
- hsa-miR-495-3p
- hsa-miR-5011-5p
- hsa-miR-505-3p
- hsa-miR-515-5p
- hsa-miR-519a-3p
- hsa-miR-519b-3p
- hsa-miR-519c-3p
- hsa-miR-519d-3p
- hsa-miR-519e-5p
- hsa-miR-520a-3p
- hsa-miR-526b-3p
- hsa-miR-544b
- hsa-miR-548ah-5p
- hsa-miR-548c-3p
- hsa-miR-548u
- hsa-miR-551b-5p
- hsa-miR-5571-3p
- hsa-miR-5590-3p
- hsa-miR-5688
- hsa-miR-570-3p
- hsa-miR-5702
- hsa-miR-574-5p
- hsa-miR-582-5p
- hsa-miR-590-5p
- hsa-miR-595
- hsa-miR-603
- hsa-miR-606
- hsa-miR-610
- hsa-miR-628-5p
- hsa-miR-630
- hsa-miR-6511a-5p
- hsa-miR-655-3p
- hsa-miR-6758-3p
- hsa-miR-6758-5p
- hsa-miR-6770-5p
- hsa-miR-6777-3p
- hsa-miR-6806-5p
- hsa-miR-6808-5p
- hsa-miR-6818-5p
- hsa-miR-6832-5p
- hsa-miR-6856-5p
- hsa-miR-6867-5p
- hsa-miR-6893-5p
- hsa-miR-7151-3p
- hsa-miR-7159-5p
- hsa-miR-7161-5p
- hsa-miR-7162-3p
- hsa-miR-7849-3p
- hsa-miR-7975
- hsa-miR-8485
- hsa-miR-9-5p
- hsa-miR-92a-3p
- hsa-miR-93-5p
- hsa-miR-937-5p
- hsa-miR-940

microRNA set: positive regulation of T cell tolerance induction (GO:0002666)
